Organism: Drosophila melanogaster
Source: Alliance of Genome Resources disease annotations
Evidence codes: IEA electronic annotation

Associated genes (3):
- COX6AL (Cytochrome c oxidase subunit 6A-like): implicated via orthology, IEA based on COX6A1 (Hsa), Cox6a1 (Mmu)
- levy (levy): implicated via orthology, IEA based on COX6A1 (Hsa), Cox6a1 (Mmu)
- COX6AL2 (Cytochrome c oxidase subunit 6A-like 2): implicated via orthology, IEA based on COX6A1 (Hsa), Cox6a1 (Mmu)

Disease: Charcot-Marie-Tooth disease recessive intermediate D
A Charcot-Marie-Tooth disease intermediate type that has material basis in homozygous mutation in the COX6A1 gene on chromosome 12q24.
Identifier: DOID:0110203
Synonyms: autosomal recessive intermediate Charcot-Marie-Tooth disease D; autosomal recessive intermediate Charcot-Marie-Tooth disease type D; CMTRID; COX6A1-RELATED CONDITION; RI-CMT type D
Parent terms: is a Charcot-Marie-Tooth disease intermediate type; is a autosomal recessive disease
